Organism: Homo sapiens
Source: DGIdb

Targets (7):
- CYP1A2 (cytochrome P450 family 1 subfamily A member 2): DTC
- APEX1 (apurinic/apyrimidinic endodeoxyribonuclease 1): DTC
- HPGD (15-hydroxyprostaglandin dehydrogenase): DTC
- KDM4E (lysine demethylase 4E): DTC
- POLK (DNA polymerase kappa): DTC
- RECQL (RecQ like helicase): DTC
- HSD17B10 (hydroxysteroid 17-beta dehydrogenase 10): DTC

Compound: 7-NITROINDAZOLE
